Organism: Homo sapiens
Source: KEA3, mentha library
Content: binding partners from mentha

Interacting proteins (7):
- CDC6 (cell division cycle 6)
- HSP90AA1 (heat shock protein 90 alpha family class A member 1)
- HSP90AB1 (heat shock protein 90 alpha family class B member 1)
- NXF1 (nuclear RNA export factor 1)
- RDH13 (retinol dehydrogenase 13)
- SNTA1 (syntrophin alpha 1)
- UNC119 (unc-119 lipid binding chaperone)

Kinase: PSKH1 (protein serine kinase H1)
